Relations of Homo sapiens OR9G1 in curated interaction databases, through Pathway Commons

OR9G1 interacts with AURKB (BioGRID) [PMID 31586073].